# Bladder neck obstruction

Organism: Homo sapiens
Source: Enrichr library DisGeNET
Set type: genes associated with a disease
Resource: https://www.disgenet.org

Genes (37):
ADRA1A ADRB3 AKT1 COL1A1 COL3A1 CYP19A1 ELN ESR1 GATA6 HGF HIF1A HTR2A KCNMA1 MECP2 MET MIR132 MMP7 MYL12A MYL12B NFKB1 NGF NOS3 OPTN PARPBP POU2F1
POU5F1 PPP1R14A PTEN PTGS2 RPS27A SLC22A1 SLC22A3 SMAD3 SOD2 TGFB1 TYRP1 UBC
